Disease: breast carcinoma
Species: Xenopus laevis
Database: Alliance of Genome Resources disease annotations
Description: A breast cancer that has material basis in abnormally proliferating cells derives from epithelial cells.
Identifier: DOID:3459
Synonyms: breast carcinomas; carcinoma of breast; human mammary carcinoma; human mammary carcinomas; mammary carcinoma
Parent terms: is a breast cancer; is a carcinoma
Child terms with annotated genes: breast lobular carcinoma (16); breast ductal carcinoma (110); breast adenocarcinoma (16); female breast carcinoma (2); sporadic breast cancer (9); breast carcinoma in situ (80)
Evidence codes: IEA electronic annotation

Associated genes (136):
- abce1.L (ATP binding cassette subfamily E member 1 L homeolog): marker via orthology, IEA based on ABCE1 (Hsa)
- abce1.S (ATP binding cassette subfamily E member 1 S homeolog): marker via orthology, IEA based on ABCE1 (Hsa)
- abcg2.L (ATP binding cassette subfamily G member 2 (Junior blood group) L homeolog): marker via orthology, IEA based on ABCG2 (Hsa)
- abcg2.S (ATP binding cassette subfamily G member 2 (Junior blood group) S homeolog): marker via orthology, IEA based on ABCG2 (Hsa)
- acod1.L (aconitate decarboxylase 1 L homeolog): marker via orthology, IEA based on ACOD1 (Hsa)
- acod1.S (aconitate decarboxylase 1 S homeolog): marker via orthology, IEA based on ACOD1 (Hsa)
- adam28.2.L (ADAM metallopeptidase domain 28, gene 2 L homeolog): marker via orthology, IEA based on ADAM28 (Hsa)
- adam28.2.S (ADAM metallopeptidase domain 28, gene 2 S homeolog): marker via orthology, IEA based on ADAM28 (Hsa)
- afdn.L (afadin, adherens junction formation factor L homeolog): marker via orthology, IEA based on AFDN (Hsa)
- afdn.S (afadin, adherens junction formation factorS homeolog): marker via orthology, IEA based on AFDN (Hsa)
- amacr.L (alpha-methylacyl-CoA racemase L homeolog): marker via orthology, IEA based on AMACR (Hsa)
- apex1.L (APEX nuclease (multifunctional DNA repair enzyme) 1 L homeolog): marker via orthology, IEA based on APEX1 (Hsa)
- apex1.S (APEX nuclease (multifunctional DNA repair enzyme) 1 S homeolog): marker via orthology, IEA based on APEX1 (Hsa)
- atm.L (ATM serine/threonine kinase L homeolog): marker via orthology, IEA based on ATM (Hsa)
- atp7b.L (ATPase, Cu++ transporting, beta polypeptide L homeolog): marker via orthology, IEA based on ATP7B (Hsa)
- atp7b.S (ATPase, Cu++ transporting, beta polypeptide S homeolog): marker via orthology, IEA based on ATP7B (Hsa)
- bcl2l10.L (BCL2 like 10 L homeolog): marker via orthology, IEA based on BCL2L10 (Hsa)
- bcl2l10.S (BCL2 like 10 S homeolog): marker via orthology, IEA based on BCL2L10 (Hsa)
- bin1.L (bridging integrator 1 L homeolog): implicated via orthology, IEA based on BIN1 (Hsa)
- bin1.S (bridging integrator 1 S homeolog): implicated via orthology, IEA based on BIN1 (Hsa)
- brca1.L (breast cancer 1 L homeolog): marker via orthology, IEA based on BRCA1 (Hsa)
- brip1.L (BRCA1 interacting DNA helicase 1 L homeolog): marker via orthology, IEA based on BRIP1 (Hsa)
- cadm1.L (cell adhesion molecule 1 L homeolog): implicated via orthology, IEA based on CADM1 (Hsa)
- cadm1.S (cell adhesion molecule 1 S homeolog): implicated via orthology, IEA based on CADM1 (Hsa)
- casp3.2.L (caspase 3, gene 2 L homeolog): marker via orthology, IEA based on CASP3 (Hsa)
- casp3.2.S (caspase 3, gene 2 S homeolog): marker via orthology, IEA based on CASP3 (Hsa)
- casp3.L (caspase 3, gene 1 L homeolog): marker via orthology, IEA based on CASP3 (Hsa)
- cav1.L (caveolin 1 L homeolog): implicated via orthology, IEA based on CAV1 (Hsa)
- cav1.S (caveolin 1 S homeolog): implicated via orthology, IEA based on CAV1 (Hsa)
- cbx7.L (chromobox 7 L homeolog): marker via orthology, IEA based on CBX7 (Hsa)
- cbx7.S (chromobox 7 S homeolog): marker via orthology, IEA based on CBX7 (Hsa)
- cd59.L (CD59 molecule (CD59 blood group) L homeolog): marker via orthology, IEA based on CD59 (Hsa)
- cd82.L (CD82 molecule L homeolog): marker via orthology, IEA based on CD82 (Hsa)
- cd82.S (CD82 molecule S homeolog): marker via orthology, IEA based on CD82 (Hsa)
- cd9.S (CD9 protein S homeolog): marker via orthology, IEA based on CD9 (Hsa)
- cdc25a.L (cell division cycle 25A L homeolog): marker via orthology, IEA based on CDC25A (Hsa)
- cdc25a.S (cell division cycle 25A S homeolog): marker via orthology, IEA based on CDC25A (Hsa)
- cdc25b.L (cell division cycle 25B L homeolog): marker via orthology, IEA based on CDC25B (Hsa)
- cdc25b.S (cell division cycle 25B S homeolog): marker via orthology, IEA based on CDC25B (Hsa)
- cdh13.L (cadherin 13 L homeolog): implicated via orthology, IEA based on CDH13 (Hsa)
- cdh13.S (cadherin 13 S homeolog): implicated via orthology, IEA based on CDH13 (Hsa)
- cdk4.S (cyclin-dependent kinase 4 S homeolog): implicated via orthology, IEA based on CDK4 (Hsa)
- crp.2.L (C-reactive protein, pentraxin-related, gene 2 L homeolog): marker via orthology, IEA based on CRP (Hsa)
- crp.2.S (C-reactive protein, pentraxin-related, gene 2 S homeolog): marker via orthology, IEA based on CRP (Hsa)
- crp.4.L (C-reactive protein, pentraxin-related, gene 4 L homeolog): marker via orthology, IEA based on CRP (Hsa)
- crp.L (C-reactive protein, pentraxin-related L homeolog): marker via orthology, IEA based on CRP (Hsa)
- ctcf.L (CCCTC-binding factor L homeolog): marker via orthology, IEA based on CTCF (Hsa)
- ctcf.S (CCCTC-binding factor S homeolog): marker via orthology, IEA based on CTCF (Hsa)
- cxcl12.L (C-X-C motif chemokine ligand 12 L homeolog): implicated via orthology, IEA based on CXCL12 (Hsa)
- cxcl12.S (C-X-C motif chemokine ligand 12 S homeolog): implicated via orthology, IEA based on CXCL12 (Hsa)
- cyp24a1.L (cytochrome P450 family 24 subfamily A member 1 L homeolog): marker via orthology, IEA based on CYP24A1 (Hsa)
- cyp24a1.S (cytochrome P450 family 24 subfamily A member 1 S homeolog): marker via orthology, IEA based on CYP24A1 (Hsa)
- dcn.L (decorin L homeolog): implicated via orthology, IEA based on DCN (Hsa)
- dcn.S (decorin S homeolog): implicated via orthology, IEA based on DCN (Hsa)
- ddr1.L (discoidin domain receptor tyrosine kinase 1 L homeolog): implicated via orthology, IEA based on DDR1 (Hsa)
- ddr1.S (discoidin domain receptor tyrosine kinase 1 S homeolog): implicated via orthology, IEA based on DDR1 (Hsa)
- egfr.L (epidermal growth factor receptor L homeolog): implicated via orthology, IEA based on EGFR (Hsa) | marker via orthology, IEA based on EGFR (Hsa)
- egfr.S (epidermal growth factor receptor S homeolog): implicated via orthology, IEA based on EGFR (Hsa) | marker via orthology, IEA based on EGFR (Hsa)
- ep300.L (E1A binding protein p300 L homeolog): marker via orthology, IEA based on EP300 (Hsa)
- ep300.S (E1A binding protein p300 S homeolog): marker via orthology, IEA based on EP300 (Hsa)
- esr1.L (estrogen receptor 1 L homeolog): marker via orthology, IEA based on ESR1 (Hsa) | implicated via orthology, IEA based on ESR1 (Hsa)
- esr1.S (estrogen receptor 1 S homeolog): marker via orthology, IEA based on ESR1 (Hsa) | implicated via orthology, IEA based on ESR1 (Hsa)
- fas.S (Fas cell surface death receptor S homeolog): marker via orthology, IEA based on FAS (Hsa)
- fbxo11.L (F-box protein 11 L homeolog): implicated via orthology, IEA based on FBXO11 (Hsa)
- fbxo11.S (F-box protein 11 S homeolog): implicated via orthology, IEA based on FBXO11 (Hsa)
- fgf2.L (fibroblast growth factor 2 L homeolog): marker via orthology, IEA based on FGF2 (Hsa)
- fgf2.S (fibroblast growth factor 2 S homeolog): marker via orthology, IEA based on FGF2 (Hsa)
- fzd2.L (frizzled class receptor 2 L homeolog): marker via orthology, IEA based on FZD2 (Hsa)
- fzd2.S (frizzled class receptor 2 S homeolog): marker via orthology, IEA based on FZD2 (Hsa)
- hdac1.L (histone deacetylase 1 L homeolog): marker via orthology, IEA based on HDAC1 (Hsa)
- hdac1.S (histone deacetylase 1 S homeolog): marker via orthology, IEA based on HDAC1 (Hsa)
- igf2r.L (insulin like growth factor 2 receptor L homeolog): marker via orthology, IEA based on IGF2R (Hsa)
- kdm6b.L (lysine (K)-specific demethylase 6B L homeolog): marker via orthology, IEA based on KDM6B (Hsa)
- kdm6b.S (lysine (K)-specific demethylase 6B S homeolog): marker via orthology, IEA based on KDM6B (Hsa)
- kdr.L (kinase insert domain receptor L homeolog): marker via orthology, IEA based on KDR (Hsa)
- kdr.S (kinase insert domain receptor S homeolog): marker via orthology, IEA based on KDR (Hsa)
- kmt2d.L (lysine methyltransferase 2D L homeolog): marker via orthology, IEA based on KMT2D (Hsa)
- kmt2d.S (lysine methyltransferase 2D S homeolog): marker via orthology, IEA based on KMT2D (Hsa)
- lzts1.L (leucine zipper, putative tumor suppressor 1 L homeolog): marker via orthology, IEA based on LZTS1 (Hsa)
- lzts1.S (leucine zipper, putative tumor suppressor 1 S homeolog): marker via orthology, IEA based on LZTS1 (Hsa)
- mdc1.L (mediator of DNA damage checkpoint 1 L homeolog): marker via orthology, IEA based on MDC1 (Hsa)
- mmp14.L (matrix metallopeptidase 14 L homeolog): marker via orthology, IEA based on MMP14 (Hsa)
- mmp14.S (matrix metallopeptidase 14 S homeolog): marker via orthology, IEA based on MMP14 (Hsa)
- mre11.L (MRE11 homolog, double strand break repair nuclease L homeolog): marker via orthology, IEA based on MRE11 (Hsa)
- msh2.L (mutS homolog 2 L homeolog): marker via orthology, IEA based on MSH2 (Hsa)
- msh6.L (mutS homolog 6 L homeolog): marker via orthology, IEA based on MSH6 (Hsa)
- mtus1.L (microtubule associated scaffold protein 1 L homeolog): marker via orthology, IEA based on MTUS1 (Hsa)
- mtus1.S (microtubule associated scaffold protein 1 S homeolog): marker via orthology, IEA based on MTUS1 (Hsa)
- ncoa1.L (nuclear receptor coactivator 1 L homeolog): marker via orthology, IEA based on NCOA1 (Hsa)
- ncoa1.S (nuclear receptor coactivator 1 S homeolog): marker via orthology, IEA based on NCOA1 (Hsa)
- ncoa3.L (nuclear receptor coactivator 3 L homeolog): marker via orthology, IEA based on NCOA3 (Hsa)
- ncoa3.S (nuclear receptor coactivator 3 S homeolog): marker via orthology, IEA based on NCOA3 (Hsa)
- parl.L (presenilin associated, rhomboid-like L homeolog): marker via orthology, IEA based on PARL (Hsa)
- pdgfra.L (platelet derived growth factor receptor alpha L homeolog): marker via orthology, IEA based on PDGFRA (Hsa)
- pdgfra.S (platelet derived growth factor receptor alpha S homeolog): marker via orthology, IEA based on PDGFRA (Hsa)
- pdgfrb.S (platelet-derived growth factor receptor, beta polypeptide S homeolog): marker via orthology, IEA based on PDGFRB (Hsa)
- plcg1.L (phospholipase C gamma 1 L homeolog): marker via orthology, IEA based on PLCG1 (Hsa)
- plcg1.S (phospholipase C gamma 1 S homeolog): marker via orthology, IEA based on PLCG1 (Hsa)
- plk1.L (polo like kinase 1 L homeolog): marker via orthology, IEA based on PLK1 (Hsa)
- plk1.S (polo like kinase 1 S homeolog): marker via orthology, IEA based on PLK1 (Hsa)
- plk3.L (polo-like kinase 3 L homeolog): marker via orthology, IEA based on PLK3 (Hsa)
- plk3.S (polo-like kinase 3 S homeolog): marker via orthology, IEA based on PLK3 (Hsa)
- prss8.L (serine protease 8 L homeolog): marker via orthology, IEA based on PRSS8 (Hsa)
- prss8.S (serine protease 8 S homeolog): marker via orthology, IEA based on PRSS8 (Hsa)
- rhoa.2.S (ras homolog gene family, member A, gene 2 S homeolog): implicated via orthology, IEA based on RHOA (Hsa)
- rhoa.L (ras homolog family member A L homeolog): implicated via orthology, IEA based on RHOA (Hsa)
- rhoa.S (ras homolog family member A S homeolog): implicated via orthology, IEA based on RHOA (Hsa)
- rrm2.2.L (ribonucleotide reductase M2, gene 2 L homeolog): marker via orthology, IEA based on RRM2 (Hsa)
- rrm2.L (ribonucleotide reductase M2, gene 1 L homeolog): marker via orthology, IEA based on RRM2 (Hsa)
- smad2.L (SMAD family member 2 L homeolog): marker via orthology, IEA based on SMAD2 (Hsa)
- smad2.S (SMAD family member 2 S homeolog): marker via orthology, IEA based on SMAD2 (Hsa)
- snw1.L (SNW domain containing 1 L homeolog): marker via orthology, IEA based on SNW1 (Hsa)
- snw1.S (SNW domain containing 1 S homeolog): marker via orthology, IEA based on SNW1 (Hsa)
- sox4.L (SRY-box 4 L homeolog): marker via orthology, IEA based on SOX4 (Hsa)
- sox4.S (SRY-box 4 S homeolog): marker via orthology, IEA based on SOX4 (Hsa)
- srd5a1.S (steroid-5-alpha-reductase, alpha polypeptide 1 (3-oxo-5 alpha-steroid delta 4-dehydrogenase alpha 1) S homeolog): marker via orthology, IEA based on SRD5A1 (Hsa)
- srd5a2.L (steroid 5 alpha-reductase 2 L homeolog): marker via orthology, IEA based on SRD5A2 (Hsa)
- srd5a2.S (steroid 5 alpha-reductase 2 S homeolog): marker via orthology, IEA based on SRD5A2 (Hsa)
- stat1.L (signal transducer and activator of transcription 1 L homeolog): implicated via orthology, IEA based on STAT1 (Hsa)
- stat1.S (signal transducer and activator of transcription 1 S homeolog): implicated via orthology, IEA based on STAT1 (Hsa)
- stk11.L (serine/threonine kinase 11 L homeolog): marker via orthology, IEA based on STK11 (Hsa)
- stk11.S (serine/threonine kinase 11 S homeolog): marker via orthology, IEA based on STK11 (Hsa)
- thoc5.L (THO complex 5 L homeolog): implicated via orthology, IEA based on THOC5 (Hsa)
- thoc5.S (THO complex 5 S homeolog): implicated via orthology, IEA based on THOC5 (Hsa)
- thrb.L (thyroid hormone receptor, beta L homeolog): implicated via orthology, IEA based on THRB (Hsa)
- thrb.S (thyroid hormone receptor, beta S homeolog): implicated via orthology, IEA based on THRB (Hsa)
- timp3.L (TIMP metallopeptidase inhibitor 3 L homeolog): implicated via orthology, IEA based on TIMP3 (Hsa) | marker via orthology, IEA based on TIMP3 (Hsa)
- timp3.S (TIMP metallopeptidase inhibitor 3 S homeolog): marker via orthology, IEA based on TIMP3 (Hsa) | implicated via orthology, IEA based on TIMP3 (Hsa)
- twist1.L (twist family bHLH transcription factor 1 L homeolog): implicated via orthology, IEA based on TWIST1 (Hsa)
- twist1.S (twist family bHLH transcription factor 1 S homeolog): implicated via orthology, IEA based on TWIST1 (Hsa)
- vegfc.L (vascular endothelial growth factor C L homeolog): implicated via orthology, IEA based on VEGFC (Hsa)
- vegfc.S (vascular endothelial growth factor C S homeolog): implicated via orthology, IEA based on VEGFC (Hsa)
- wnt2.L (Wnt family member 2 L homeolog): implicated via orthology, IEA based on WNT2 (Hsa)
- wnt2.S (Wnt family member 2 S homeolog): implicated via orthology, IEA based on WNT2 (Hsa)
- zfhx3.L (zinc finger homeobox 3 L homeolog): marker via orthology, IEA based on ZFHX3 (Hsa)
- zfhx3.S (zinc finger homeobox 3 S homeolog): marker via orthology, IEA based on ZFHX3 (Hsa)

Further genes annotated to more specific terms (194):
adgrb1.L adgrb1.S akr1c3.L akt1.L akt1.S anxa1.2.L anxa1.2.S anxa1.3.L anxa1.3.S anxa1.L anxa1.S anxa2.L anxa2.S ar.L areg.L areg.S arpc2.L arpc2.S aurka.L aurka.S bcar1.L bcar1.S bcl2.L bcl2.S birc5.L
birc5.S birc5l.L birc5l.S bnip3.L bnip3.S brca2.L brms1.L bsg.L bsg.S casp6.L cat.2.L cat.2.S cat.3.L cat.3.S cat.L ccl5.L ccl5.S ccnd1.L ccnd1.S ccnd2.L ccnd2.S ccne1.L ccne1.S cd44.L cd44.S
cdh1.L cdh1.S cdkn1a.L cdkn1a.S clu.L crkl.L crkl.S csnk1e.L csnk1e.S ctnna1.L ctnna1.S ctnnb1.L ctnnb1.S dlg1.L dlg1.S ebag9.L ebag9.S erbb2.L erbb2.S erbb3.L erbb3.S erbb4.L erbb4.S ezh2.L ezh2.S
faslg.L faslg.S fgd1.L fgd1.S fgfr2.L fgfr2.S fgfr3.L fgfr3.S fhit.L fhit.S flt1.L flt1.S fosl1.L fosl1.S foxc1.L foxc1.S hif1a.L hif1a.S hoxb7.L hoxb7.S hsd17b1.L il18.L il18.S inha.L inha.S
jup.L jup.S kiss1.S kit.L kit.S ksr1.L ksr1.S map2k4.L map2k4.S met.L met.S mier3.L mier3.S mlh1.S mmp13.S mmp2.S mmp9.2.L mmp9.2.S mmp9.S mthfr.L mthfr.S ncoa4.L ncoa4.S nefl.L nefl.S
notch4.S ntrk3.L ntrk3.S pak2.L pak2.S pcna.L pcna.S pgr.L pgr.S phb1.L phb1.S plk4.L plk4.S prkca.L prkca.S prkci.L prkci.S pten.L pten.S ptges.L ptges.S ptgs2.L ptgs2.S ptk2.L ptk2.S
rad50.L rad50.S rb1.S rela.L rela.S rictor.L rictor.S runx3.L runx3.S slco1b3.L slco1b3.S socs1.L socs1.S socs2.L socs2.S socs3.L socs3.S socs3l.L socs3l.S src.L src.S st14.L st14.S tert.L timp2.L
timp2.S tnf.L tnf.S top2a.L tp53.L tp53.S tp73.L tp73.S tymp.L ubr5.L ubr5.S vegfa.L vegfa.S wif1.L wif1.S xiap.L xiap.S xrcc1.L xrcc1.S
